Cell type: Venous endothelial cell, Periodontium
Species: Homo sapiens
Database: CellMarker 2.0
Cell Ontology: CL:0002543
Papers: Single-cell RNA landscape of the osteoimmunology microenvironment in periodontitis. Theranostics 2022 (PMID 35154475)
Tissue: Periodontium
Condition: normal

Marker genes (1):
- VWF (von Willebrand factor): experiment (PMID 35154475)
